Organism: Homo sapiens
Source: miEAA, miRWalk GO mature

microRNAs (32):
- hsa-let-7a-5p
- hsa-miR-103a-3p
- hsa-miR-106a-5p
- hsa-miR-106b-5p
- hsa-miR-10a-5p
- hsa-miR-124-3p
- hsa-miR-125b-5p
- hsa-miR-126-3p
- hsa-miR-130b-3p
- hsa-miR-149-3p
- hsa-miR-149-5p
- hsa-miR-17-5p
- hsa-miR-181b-5p
- hsa-miR-192-5p
- hsa-miR-193b-3p
- hsa-miR-205-5p
- hsa-miR-20a-5p
- hsa-miR-21-5p
- hsa-miR-215-5p
- hsa-miR-223-3p
- hsa-miR-23b-3p
- hsa-miR-24-3p
- hsa-miR-330-3p
- hsa-miR-331-3p
- hsa-miR-34a-5p
- hsa-miR-361-5p
- hsa-miR-362-3p
- hsa-miR-378a-3p
- hsa-miR-9-5p
- hsa-miR-92a-3p
- hsa-miR-93-5p
- hsa-miR-98-5p

microRNA set: GO2000045 regulation of g1 s transition of mitotic cell cycle
